SCN5A (Homo sapiens): relations recorded in curated interaction databases

SCN5A interacts with ADGRG2 (HPRD) [PMID 15174051]; ADRA1B (HPRD) [PMID 15174051]; AGA (HPRD) [PMID 15174051]; AHSG (HPRD) [PMID 15174051]; ALB (IntAct/BioGRID/HPRD) [PMID 15174051]; AMPD3 (HPRD) [PMID 15174051]; ANK3 (IntAct/DIP) [PMID 19805355]; ANKS1A (BioGRID) [PMID 32296183]; AP1M1 (HPRD) [PMID 15174051]; AP4E1 (HPRD) [PMID 15174051]; APOA1 (HPRD) [PMID 15174051]; APOA2 (HPRD) [PMID 15174051]; APOA4 (HPRD) [PMID 15174051]; APOC1 (HPRD) [PMID 15174051]; APOC2 (HPRD) [PMID 15174051]; APOC3 (HPRD) [PMID 15174051]; APOE (HPRD) [PMID 15174051]; ATM (HPRD) [PMID 15174051]; BANP (IntAct/BioGRID) [PMID 32296183]; BBC3 (HPRD) [PMID 15174051]; CABLES1 (HPRD) [PMID 15174051]; CALM1 (DIP/BioGRID) [PMID 11807557, 15746172, 16505387, 21167176, 22705208]; CALM2 (IntAct/DIP/BioGRID) [PMID 11807557, 15746172, 16505387, 21167176, 22331908, 22705208 and 1 more]; CALM3 (DIP/BioGRID) [PMID 11807557, 15746172, 16505387, 21167176, 22705208]; CAMK2D (IntAct) [PMID 22514276].
SCN5A interacts with CAMTA1 (HPRD) [PMID 15174051]; CAV3 (BioGRID) [PMID 17060380]; CBL (HPRD) [PMID 8621719]; CDC45 (HPRD) [PMID 15174051]; CDCP1 (HPRD) [PMID 15174051]; CDK2 (BioGRID) [PMID 23421998]; CEP44 (HPRD) [PMID 15174051]; CFB (HPRD) [PMID 15174051]; CFD (HPRD) [PMID 15174051]; CFH (HPRD) [PMID 15174051]; CHKB (HPRD) [PMID 15174051]; CLCA2 (HPRD) [PMID 15174051]; CNOT1 (HPRD) [PMID 15174051]; CRB1 (HPRD) [PMID 15174051]; CROT (HPRD) [PMID 15174051]; CRYAB (BioGRID) [PMID 26961874]; CST3 (HPRD) [PMID 15174051]; CTSL (HPRD) [PMID 15174051]; DCD (HPRD) [PMID 15174051]; DERL1 (HPRD) [PMID 15174051]; DGKG (HPRD) [PMID 15174051]; DICER1 (HPRD) [PMID 15174051]; DLG1 (IntAct/HPRD) [PMID 16637659, 24550280]; DLG2 (HPRD) [PMID 16637659]; DLG3 (HPRD) [PMID 16637659].
SCN5A interacts with DLG4 (HPRD) [PMID 16637659]; DMD (HPRD) [PMID 15174051]; EMC9 (IntAct/BioGRID) [PMID 32296183]; F2 (HPRD) [PMID 15174051]; F7 (HPRD) [PMID 15174051]; FGA (HPRD) [PMID 15174051]; FGF11 (BioGRID) [PMID 33961781]; FGF12 (IntAct/DIP/BioGRID) [PMID 22705208, 25232683, 33961781]; FGF13 (IntAct/DIP/BioGRID) [PMID 22705208, 33961781]; FGF14 (BioGRID) [PMID 33961781]; FGFR3 (IntAct) [PMID 22514276]; FN1 (HPRD) [PMID 15174051]; GABBR1 (HPRD) [PMID 15174051]; GAN (BioGRID) [PMID 26460568]; GARIN5B (HPRD) [PMID 15174051]; GCN1 (HPRD) [PMID 15174051]; GFAP (HPRD) [PMID 15174051]; GJC2 (HPRD) [PMID 15174051]; GPD1L (IntAct) [PMID 19666841]; GRAP2 (HPRD) [PMID 15174051]; GSN (HPRD) [PMID 15174051]; HP (HPRD) [PMID 15174051]; HPX (HPRD) [PMID 15174051]; IGDCC4 (HPRD) [PMID 15174051]; IGHG1 (HPRD) [PMID 15174051].
SCN5A interacts with IGKC (HPRD) [PMID 15174051]; ITGA2 (HPRD) [PMID 15174051]; ITGB5 (HPRD) [PMID 15174051]; ITIH1 (HPRD) [PMID 15174051]; JARID2 (HPRD) [PMID 15174051]; KCNMA1 (HPRD) [PMID 15174051]; KLK3 (HPRD) [PMID 15174051]; KRT1 (HPRD) [PMID 15174051]; KRT10 (HPRD) [PMID 15174051]; KRT13 (HPRD) [PMID 15174051]; KRT14 (HPRD) [PMID 15174051]; KRT16 (HPRD) [PMID 15174051]; KRT5 (HPRD) [PMID 15174051]; KRT6A (HPRD) [PMID 15174051]; KRT6B (HPRD) [PMID 15174051]; KRT9 (HPRD) [PMID 15174051]; LAT (HPRD) [PMID 15174051]; LDB3 (HPRD) [PMID 15174051]; LITAF (BioGRID) [PMID 33093176]; MIA2 (HPRD) [PMID 15174051]; MYL4 (HPRD) [PMID 15174051]; NCOA3 (HPRD) [PMID 15174051]; NEDD4 (BioGRID) [PMID 15217910, 31614475]; NEDD4L (BioGRID/HPRD) [PMID 15217910, 28296171, 31900993]; NLRC4 (HPRD) [PMID 15174051].
SCN5A interacts with NPHS1 (HPRD) [PMID 15174051]; OBSL1 (HPRD) [PMID 15174051]; OR2T6 (HPRD) [PMID 15174051]; OR3A2 (HPRD) [PMID 15174051]; OR8D2 (HPRD) [PMID 15174051]; PALB2 (HPRD) [PMID 15174051]; PATJ (HPRD) [PMID 16637659]; PCDH1 (HPRD) [PMID 15174051]; PCED1B (HPRD) [PMID 15174051]; PDE4B (HPRD) [PMID 15174051]; PDZRN4 (HPRD) [PMID 15174051]; PEG3 (HPRD) [PMID 15174051]; PF4V1 (HPRD) [PMID 15174051]; PINK1 (BioGRID) [PMID 31300519]; PLA2G4F (HPRD) [PMID 15174051]; PLAG1 (HPRD) [PMID 15174051]; POU6F2 (HPRD) [PMID 15174051]; PPBP (HPRD) [PMID 15174051]; PRG4 (HPRD) [PMID 15174051]; PRMT1 (IntAct) [PMID 23912080]; PRMT3 (IntAct) [PMID 23912080]; PRMT5 (IntAct) [PMID 23912080]; PRSS3 (HPRD) [PMID 15174051]; PTPN3 (IntAct) [PMID 16930557]; QTRT2 (HPRD) [PMID 15174051].
SCN5A interacts with RANBP2 (HPRD) [PMID 15174051]; RANBP3 (HPRD) [PMID 15174051]; RESF1 (HPRD) [PMID 15174051]; RGS2 (IntAct/HPRD) [PMID 16169070]; RGS3 (HPRD) [PMID 16637659]; RLF (HPRD) [PMID 15174051]; RYR2 (HPRD) [PMID 15174051]; SACS (HPRD) [PMID 15174051]; SCAF1 (HPRD) [PMID 15174051]; SEC61B (HPRD) [PMID 15174051]; SEMA6C (HPRD) [PMID 15174051]; SERPING1 (HPRD) [PMID 15174051]; SETX (HPRD) [PMID 15174051]; SGO2 (HPRD) [PMID 15174051]; SH3BP5 (HPRD) [PMID 15174051]; SLA2 (HPRD) [PMID 15174051]; SLC1A5 (HPRD) [PMID 15174051]; SLC25A13 (HPRD) [PMID 15174051]; SLC9A8 (HPRD) [PMID 15174051]; SMARCA2 (BioGRID) [PMID 31753913]; SNTA1 (IntAct/DIP/BioGRID/HPRD) [PMID 9412493, 18591664]; SNTB1 (BioGRID/HPRD) [PMID 9412493]; SNTB2 (BioGRID/HPRD) [PMID 9412493]; SNTG2 (IntAct/HPRD) [PMID 12429735]; SORBS3 (HPRD) [PMID 15174051].
SCN5A interacts with SPAST (HPRD) [PMID 15174051]; SPATA31A7 (HPRD) [PMID 15174051]; ST13 (HPRD) [PMID 15174051]; TEKT4 (IntAct/BioGRID) [PMID 32296183]; THRAP3 (HPRD) [PMID 15174051]; TIAM1 (HPRD) [PMID 15174051]; TLN2 (HPRD) [PMID 15174051]; TMEM115 (HPRD) [PMID 15174051]; TOP3B (BioGRID) [PMID 35748872]; TRAPPC11 (HPRD) [PMID 15174051]; TSC22D1 (HPRD) [PMID 15174051]; TTN (HPRD) [PMID 15174051]; TTPAL (HPRD) [PMID 15174051]; TTR (HPRD) [PMID 15174051]; WWP2 (BioGRID) [PMID 15548568]; ZMYND19 (IntAct/BioGRID) [PMID 32296183]; ZNF232 (HPRD) [PMID 15174051]; ZNF292 (HPRD) [PMID 15174051].
SCN5A is in a complex with CRYAB (CORUM) [PMID 26961874].